Set: Adult onset angioedema
Species: Homo sapiens
Database: Enrichr library Rare Diseases AutoRIF ARCHS4 Predictions
Set type: genes associated with a disease
Resource: https://amp.pharm.mssm.edu/geneshot/

Genes (200):
A1BG, A1CF, AADAC, ABCB11, ABCB4, ABCC6, ABCG5, ABCG8, ACAA1, ACOT12, ACOX2, ACSM2A, ACSM2B, ACSM5, ADH1A, ADH1B, ADH1C, ADH4, ADH6, AFM, AGT, AGXT, AGXT2, AKR1C4, ALB,
ALDH4A1, AMBP, AMDHD1, ANG, ANGPTL3, AOX1, APCS, APOA5, APOC1, APOC2, APOC3, APOC4-APOC2, APOF, APOH, ARG1, ASGR1, ASGR2, BAAT, BHMT, BHMT2, C1R, C1RL, C1S, C2, C3,
C3P1, C4A, C4B, C4BPA, C5, C6, C8A, C8B, C9, CCL15-CCL14, CES1, CFB, CFH, CFHR1, CFHR2, CFHR3, CFHR4, CFHR5, CFI, CIDEB, CPB2, CPN1, CREB3L3, CYP27A1, CYP2A6,
CYP2B6, CYP2C18, CYP2C8, CYP2C9, CYP2D6, CYP2E1, CYP4A11, CYP4A22, CYP4F2, CYP4F3, CYP8B1, DMGDH, DPYS, EHHADH, EPHX1, F11, F12, F13B, F2, F7, F9, FCN2, FGA, FGB, FGG,
FGL1, FMO3, FMO5, FTCD, G6PC1, GBP7, GCGR, GCKR, GJB1, GLYAT, GLYATL1, GLYCTK, GNMT, GPT, GYS2, HAO1, HAO2, HGD, HGFAC, HNF4A, HP, HPD, HPN, HPR, HPX,
HRG, HSD17B6, IGFALS, INHBC, ITIH1, ITIH3, ITIH4, KHK, KNG1, LPA, LRG1, MASP2, MAT1A, MBL2, MLXIPL, MST1, MTARC2, MTND4P20, NAT2, NR1H4, NR1I2, ORM1, ORM2, OTC, PAH,
PCK1, PCK2, PGLYRP2, PIPOX, PLG, PLGLB2, PON1, POR, PROC, PRODH2, RBP4, RBP5, RGN, RP4-608O15.3, RP5-966M1.6, SAA4, SARDH, SDS, SEC16B, SELENOP, SERPINA1, SERPINA11, SERPINA4, SERPINC1, SERPIND1,
SERPINF2, SERPING1, SLC10A1, SLC22A1, SLC22A10, SLC22A7, SLC25A47, SLC28A1, SLC2A2, SLC38A3, SLCO1B1, TAT, TDO2, TF, TFR2, TMEM176A, TMPRSS6, UGT1A1, UGT1A3, UGT1A4, UGT2B10, UGT2B4, UGT2B7, UROC1, VTN
